Hemorrhagic Disorders
Homo sapiens, Harmonizome dataset HuGE Navigator Gene-Phenotype Associations

Set type: phenotype
Association: gene-phenotype associations by automated GWAS curation
Measurement: genetic association by text-mining

Genes (18):
- ABO (ABO, alpha 1-3-N-acetylgalactosaminyltransferase and alpha 1-3-galactosyltransferase)
- ADRA2A (adrenoceptor alpha 2A)
- ANXA5 (annexin A5)
- CPB2 (carboxypeptidase B2)
- F12 (coagulation factor XII)
- F13A1 (coagulation factor XIII A chain)
- F2 (coagulation factor II, thrombin)
- F5 (coagulation factor V)
- F7 (coagulation factor VII)
- GP1BA (glycoprotein Ib platelet subunit alpha)
- HABP2 (hyaluronan binding protein 2)
- ITGA2 (integrin subunit alpha 2)
- ITGB3 (integrin subunit beta 3)
- SELPLG (selectin P ligand)
- SERPINE1 (serpin family E member 1)
- TUBB1 (tubulin beta 1 class VI)
- VKORC1 (vitamin K epoxide reductase complex subunit 1)
- ZP1 (zona pellucida glycoprotein 1)
